Organism: Homo sapiens
Source: Enrichr library DepMap CRISPR GeneDependency CellLines 2023
Set type: genes whose CRISPR knockout reduces the fitness of a cancer cell line
Resource: https://depmap.org/

Genes (587):
AARS2 AASDHPPT ACSL3 ACTR5 ADAT3 ADRM1 AIFM1 AKIRIN1 ALG10 AMBRA1 AMY2A ANKRD49 ANKRD52 AP3B1 APC AQP7 ARF1 ARID2 ASCC3 ASF1A ASH2L ATAD5 ATP23 ATP5MC1 ATP5ME
ATP5MG ATP5PF ATP5PO ATPAF2 ATXN10 AURKAIP1 AXIN1 B4GALT3 BAP1 BAZ1B BCAP31 BIRC6 BOLA3 BRAT1 BRI3 BRMS1 C16orf86 C18ORF21 C1D C1QBP C2CD4D C9orf78 CAND1 CAPRIN1 CARM1
CARS2 CASC3 CCDC12 CCDC137 CCDC6 CCDC88B CCNC CCP110 CDC25A CDC42SE1 CDCA3 CDK6 CELF1 CENPP CEP135 CEP43 CFDP1 CHCHD3 CHD1 CHD8 CHTF8 CIAO2A CKAP2L CKS2 CLCC1
CLK2 CLPB CNIH2 CNOT9 COA5 COA7 COP1 COQ2 COQ7 COX10 COX11 COX5B COX6B1 COXFA4 CRYGD CUL2 CWC25 CYB5B CYB5R4 CYC1 DARS2 DCTN1 DDA1 DERL2 DHX30
DHX35 DICER1 DLST DNAI7 DNAJA1 DNAJB6 DNAJC7 DNLZ DPH6 DPY30 E2F3 EAF1 EARS2 ECSIT EDF1 EEF1A1 EEFSEC EFR3A EGFR EGR1 EHBP1L1 EHMT2 ELOF1 EMC1 EMC4
EMC6 ENO1 ENSA EPC2 ERAL1 ERCC6L FAAP100 FAM50A FANCM FARS2 FASTKD4 FASTKD5 FBXO11 FBXO42 FCGR1A FIS1 FLII FOSL1 G3BP1 GAB1 GADD45GIP1 GATB GATC GCN1 GET1
GET4 GFM1 GFM2 GJA3 GLRX5 GMNN GNAQ GNB2 GNG5 GOLGA6L6 GOLGA8N GON4L GPATCH1 GRM2 GRSF1 H2AC25 H2BC18 H2BC3 H3-3B H3C11 H4C1 HAPLN2 HARS2 HAX1 HECTD1
HEMK2 HIGD2A HIKESHI HJV HNRNPA1 HNRNPF HSD17B10 HSF1 HSPA13 HSPA14 HTRA2 HUS1 IBA57 ICE2 IDH3A IER3IP1 IMMT INS INTS4 ISCA1 ISYNA1 IWS1 JAK1 JUNB KAT2A
KATNB1 KCNK7 KCTD10 KDM5C KDM8 KIAA1143 KIF18B KIF22 KIFBP KLF16 KLF5 KLHL11 KMT2D KMT5B KNTC1 KRAS KRTAP21-1 KRTAP4-3 KRTCAP2 LAGE3 LAMTOR4 LARS2 LCE1F LCE2C LGALS9B
LIG3 LIN54 LLPH LMNA LSM12 LTF LUC7L2 LYSMD1 MALL MAML2 MANF MAP3K11 MAPK1 MAPRE1 MBTPS2 MCMBP MDM2 MED10 MED15 MED19 MED23 MED24 MED25 MED7 METTL1
METTL15 METTL17 MICOS10 MIIP MIMS1 MIOS MIPEP MLX MMGT1 MORC2 MPHOSPH8 MPRIP MRE11 MRM2 MRPL11 MRPL12 MRPL14 MRPL15 MRPL16 MRPL17 MRPL18 MRPL19 MRPL2 MRPL20 MRPL23
MRPL24 MRPL28 MRPL3 MRPL30 MRPL40 MRPL46 MRPL47 MRPL48 MRPL50 MRPL51 MRPL54 MRPL58 MRPL9 MRPS17 MRPS18B MRPS18C MRPS2 MRPS25 MRPS26 MRPS27 MRPS28 MRPS30 MRPS35 MRPS6 MRPS7
MRPS9 MSL1 MT2A MTFMT MTG1 MTIF2 MTO1 MTRF1L MTX2 MYBL2 NAA35 NACA2 NASP NCOA4 NDUFA1 NDUFA10 NDUFA13 NDUFA2 NDUFA3 NDUFA6 NDUFA8 NDUFAF3 NDUFAF4 NDUFAF6 NDUFAF7
NDUFB1 NDUFB11 NDUFB2 NDUFB4 NDUFB5 NDUFB6 NDUFB8 NDUFC1 NDUFS1 NDUFS2 NDUFS3 NDUFV1 NDUFV2 NGRN NISCH NME6 NOA1 NPB NPM1 NSMCE1 NSUN4 NSUN5 NT5DC2 NUDT16L1 NUDT17
NUTM2A NXT1 OR1E2 ORC3 OST4 OTUD5 OXSM P2RY6 PABIR1 PAQR6 PARL PARS2 PC PCM1 PCNX3 PDCD5 PDCL3 PDK2 PDZK1 PEX1 PEX11B PEX6 PHF12 PIGH PIK3R4
PITPNM1 PITRM1 PKN2 PLCB3 PLEKHM1 PLIN4 PMVK PNISR PNKP POC1A POLG POLG2 POLR1D POLR1G POT1 PPA2 PPARGC1B PPIH PPP6C PPP6R3 PRCC PRDM10 PRKRIP1 PRORP PRRC2A
PRUNE1 PSME3 PSMG1 PSTK PTBP1 PTCD1 PTDSS1 PTPN20 PTTG1 PYURF QRSL1 RAB10 RAB18 RAB6A RAB7A RAD23A RAD23B RANBP1 RARS2 RASGRP2 RBBP7 RBSN RCC1L RCOR2 RELA
REXO2 RHBDF1 RHPN1 RIF1 RMI2 RMND5A RNASEH2C RNASEK RNF123 RNF181 RNF40 RNH1 RPL13A RPL15 RPL21 RPL23A RPL35A RPL36A RPL6 RPL7L1 RPP25L RPRD1B RPS10 RPS2 RPS6KA4
RPSA RPUSD3 RPUSD4 RRAGA RRAGC RRN3 RRP36 RTRAF RTTN RWDD4 SAP130 SCAF1 SCG5 SCNM1 SCYL1 SEPSECS SETD2 SETDB1 SHLD2 SIGLEC11 SINHCAF SKIC2 SLC25A26 SLC25A28 SLC2A1
SLC3A2 SLC7A1 SLIRP SMARCA4 SMG1 SNRNP48 SNRPD3 SNX32 SPAG5 SPCS1 SPRING1 SPRR1B SREBF1 SSBP1 SSBP3 SSR2 SSX5 STAMBP STN1 STX4 SUGP2 SUZ12 TADA1 TADA2B TAF1D
TAF5L TAF6L TAFAZZIN TBL1XR1 TDG TEDC1 TEDC2 TEFM TEN1 TENT4B TFB1M THOC6 THRAP3 THUMPD1 TIAL1 TIMM17A TIMM50 TIMM8A TIPRL TMEM11 TMEM167A TMEM208 TMEM242 TMSB10 TMX2
TOMM70 TOR2A TP63 TPH2 TPRKB TRAF2 TRMT10A TRMT10C TRMT6 TRMT61A TSEN34 TSFM TSLIG3B TUBB4B TUBD1 TUBE1 TUFM TWF1 TWNK TXNRD1 UBA6 UBE2S UBE2V1 UBR5 UCHL5
UNC119 UQCR10 UQCR11 UQCRB UQCRQ USE1 USP19 VCF2 VEZT VGLL3 VMA21 VOPP1 VPS29 VPS45 VPS4A VTI1B WARS2 WDR36 WDR4 WDR48 WDR70 WDR73 XRCC2 XRCC4 YAP1
YIPF3 YME1L1 YPEL1 YWHAZ ZFAND5 ZFC3H1 ZNF217 ZNF273 ZNF593 ZNF658 ZNF687 ZNRD2

Gene list: SAS
